# Gliosarcoma

Organism: Homo sapiens
Source: Orphanet rare diseases and associated genes

Associated genes (12):
- MGMT (O-6-methylguanine-DNA methyltransferase): biomarker tested, PMID:22380407 PMID:20556478
- SEPTIN14 (septin 14): part of a fusion gene, PMID:24075187 PMID:24071942
- TP53 (tumor protein p53): biomarker tested, PMID:17785346
- FGFR3 (fibroblast growth factor receptor 3): part of a fusion gene, PMID:22837387
- IDH1 (isocitrate dehydrogenase (NADP(+)) 1): biomarker tested, PMID:18772396
- TACC3 (transforming acidic coiled-coil containing protein 3): part of a fusion gene, PMID:22837387
- NFKBIA (NFKB inhibitor alpha): biomarker tested, PMID:25215581
- EGFR (epidermal growth factor receptor): part of a fusion gene, PMID:24075187 PMID:24071942
- FGFR1 (fibroblast growth factor receptor 1): part of a fusion gene, PMID:22837387
- LZTR1 (leucine zipper like post translational regulator 1): disease-causing somatic mutation(s), PMID:24071842 PMID:23917401
- TACC1 (transforming acidic coiled-coil containing protein 1): part of a fusion gene, PMID:22837387
- PPARG (peroxisome proliferator activated receptor gamma): biomarker tested, PMID:10851250

Identifier: ORPHA:251576
Parent terms: is a Glioblastoma
